Transcription factor: NR1H4 (nuclear receptor subfamily 1 group H member 4)
Species: Homo sapiens
Database: ChEA3 tissue library, prostate
Content: genes co-expressed with the factor in samples of this tissue

Co-expressed genes (300):
SYN1, CES5A, PSD, TSKS, HAND1, LGALS12, SEL1L2, CIDEA, DEFB124, RHOXF1, BIRC7, RP11-578F21.6, CTD-2026G22.1, CTD-2587H24.4, SLC5A7, XPNPEP2, FABP4, PPP1R14A, SLC39A12, HAS1, BTBD16, SNCG, CTD-2528L19.4, SLN, AC002985.3,
EGFL6, RP5-874C20.8, HPD, IL13, CHURC1-FNTB, RP3-369A17.6, CEACAM21, KRT83, FXYD6-FXYD2, MROH2A, NT5C3AP1, CASR, COX7A1, SPINK4, SNX31, TBX20, CES1P1, VIP, GLT1D1, S100A6, BCO1, ANGPTL5, GSTM1, AURKC, HCST,
RIT2, TH, WDR49, AOC4P, RP11-244E17.1, TNNI2, INMT-MINDY4, SHD, MAMSTR, SLC13A2, ARPC4-TTLL3, ASGR2, ART5, TNNT3, ZIM2, PTGS1, IGLV8-61, ATP13A4, REM1, GAL3ST1, GFRA3, DYNC1I1, VASP, PIWIL4, TULP2,
PKD2L1, CCDC178, PLAAT5, CH17-224D4.2, RARRES2, HSPA12B, PPP1R36, PSME1, CSNK1A1P1, RTN2, CLU, EVPLL, SLC6A12, CRB2, WASHC3, MYO18B, ZNF833P, TSNAXIP1, CD81, ADCY8, MTCL3, RSPO2, GNA14, GAP43, NYAP1,
IL34, KCNIP1, TOR1AIP1, SKAP1, P2RX6, NPAS1, TNNT2, SGK2, GEM, AC008074.1, BATF, SEZ6L, CTC-260E6.2, RASGEF1C, PKIG, ZFYVE21, IFFO1, TYROBP, HS3ST6, LGI4, MYL6, C3, SH3GL1P3, ADGRB3, MYOZ1,
COLEC10, TBX4, TDRD3, RBP1, RNF130, THPO, NCAPH2, CPNE6, ALG1L1P, CCDC69, ARHGEF25, TAC1, AC084219.2, CTSF, NSMCE4A, SLC8A3, RUNDC3B, CD19, SCG5, PMF1-BGLAP, EBF3, FHL1, ZNF846, BIVM-ERCC5, HEPH,
PMM1, DRC10, PKHD1L1, STX4, NSMCE1, GRIN3B, DYRK4, RAP1A, STMN2, DNAAF11, PTPRN, PDK2, CATSPER3, ZHX1-C8orf76, AC002310.11, HOXB8, PRPH, SLC30A8, DPEP2, SLC26A10P, PTPN5, ODAD4, SYS1-DBNDD2, SMIM26, EIF1,
ALKAL2, DYM, PRMT2, LOC102724594, TRPA1, LRRC23, SPAG7, FAM149A, TMEM176B, HLA-DRB1, KCNJ12, ABI3, SLC2A8, ZNF222, CES1, CYYR1, PRIMPOL, FKBP7, CCDC61, GALNT15, RAB3IL1, RAB23, GPR34, SLC35F1, DNAAF19,
SLC5A8, KIF25, TMEM255A, PDE1A, TAS2R14, KAT5, TMEM132C, MFGE8, C7, FOLR2, KIF5A, ZFP2, THYN1, DBH, NIPSNAP3B, GALNT8, IL11RA, GFRA2, CCDC198, CHRDL2, COX7A2, OCEL1, TCEA2, WDR25, EGFL7,
RBM34, ZNF34, FXYD6, PTPRA, CFAP36, ZDHHC1, TMEM219, REEP2, PLIN1, GSTM4, DES, CUTC, CYP7B1, ING4, MTMR14, KCNN1, AMPH, CDO1, PDCD1, SRPK3, CALCOCO2, TRIM63, PIP4P2, CCM2L, HPGDS,
COL4A6, RNF122, KAT8, RIBC1, KCND1, HYI, LCA5, MCOLN1, FBXO8, DHRS12, EIF2D, RADX, OPTN, U2AF1L4, SAAL1, KLHL13, LARP7, TMEM258, BFSP1, ANKRD31, CCDC9, TLE5, MSANTD3-TMEFF1, LETMD1, RP11-793H13.10,
ATOX1, HTRA1, LY86, USH1C, ZNF143, C3AR1, EPS8L3, TDRD7, ZNF454, CLASRP, PPP1R3F, TREM2, PARP16, ARMCX1, DCTN2, PGLS, MARK4, RPL28, TRA2A, PPP1R12C, NAALADL1, CPQ, CDH17, PKHD1, GPX4
